Nucleotide GPCRs
Rattus norvegicus, Wikipathways, Enrichment Map gene sets

Identifier: WP502

Genes (9):
- Adora1 (adenosine A1 receptor)
- Adora2a (adenosine A2a receptor)
- Adora2b (adenosine A2B receptor)
- Adora3 (adenosine A3 receptor)
- Lpar4 (lysophosphatidic acid receptor 4)
- Lpar6 (lysophosphatidic acid receptor 6)
- P2ry1 (purinergic receptor P2Y1)
- P2ry2 (purinergic receptor P2Y2)
- P2ry6 (pyrimidinergic receptor P2Y6)
